# Alpha cells, Beta cells

Organism: Homo sapiens
Source: singleCellBase
Tissue: Beta cells

Markers, PMID 31928884 (3):
SPINK1, SPTSSB, Trr

Papers: Identification of a LIF-Responsive, Replication-Competent Subpopulation of Human beta Cells
